Organism: Homo sapiens
Source: Gene Ontology annotations
Aspect: molecular function
Evidence codes: IPI physical interaction; ISS sequence or structural similarity

Genes annotated directly (3):
- BICD1 (BICD cargo adaptor 1): enables, ISS PMID:20164183
- PDCD6IP (programmed cell death 6 interacting protein): enables, IPI with F2R PMID:22547407
- PHB1 (prohibitin 1): enables, IPI with F2R (occurs in endothelial cell of umbilical vein) PMID:24732013

GO term: proteinase activated receptor binding
Binding to a proteinase activated receptor.
Identifier: GO:0031871
Parent terms: is a G protein-coupled receptor binding
